Organism: Macaca mulatta
Source: Gene Ontology annotations
Aspect: cellular component
Evidence codes: IBA biological aspect of ancestor; IEA electronic annotation; ISS sequence or structural similarity

Genes annotated directly (3):
- LRP4 (LDL receptor related protein 4): located in, ISS
- NCAM2 (neural cell adhesion molecule 2): is active in, IEA; IBA
- PNOC (prepronociceptin): is active in, IBA; IEA

Genes annotated directly: located in, IEA (27):
ADAM10, CHRNA1, CHRNA10, CHRNA2, CHRNA3, CHRNA4, CHRNA5, CHRNA6, CHRNA7, CHRNA9, CHRNB2, CHRNB3, CHRNB4, CHRND, DGKI, DLG1, DLG4, GPHN, GRIN2A, ITGA3, KCNK1, LOC719678, LRRC4, LRRC4B, LRRC4C,
PRKCG, RIMS4

Genes annotated directly: is active in, IBA (6):
SYDE2, SYDE1, AKAP9, PALM, C1orf70, A0A5F7Z8K4

Genes annotated directly: is active in, IEA (6):
- ANO6 (anoctamin 6)
- CDH8 (cadherin 8)
- GABRG3 (gamma-aminobutyric acid type A receptor subunit gamma3)
- ITGB3 (integrin subunit beta 3)
- NIPSNAP1 (nipsnap homolog 1)
- OPRL1 (opioid related nociceptin receptor 1)

Further genes annotated to more specific terms (295):
A0A1D5QGH4, A0A1D5QXE5, A0A5F7ZQN8, ABHD17A, ABHD17B, ABHD6, ADAM11, ADAM22, ADAM23, ADCY1, ADCY8, ADGRL1, ANK2, ANK3, ANO1, ANP32E, ASIC1, ATAD1, ATP2B1, ATP2B2, ATP6AP2, C1QB, C1QC, C6H5orf47, CACNA1A,
CACNA1C, CACNA1D, CACNA2D1, CACNA2D3, CACNG2, CACNG3, CACNG4, CACNG5, CACNG7, CACNG8, CADM1, CADM3, CADPS2, CALY, CBLN1, CHRM1, CHRM2, CHRM3, CHRM4, CHRM5, CHRNB1, CHRNE, CHRNG, CLCN2, CLMP,
CLSTN1, CLSTN2, CLSTN3, CLTC, CNR1, CNTN1, CNTN2, CNTN5, CNTN6, CNTNAP4, CPLX3, CRHR1, CSMD2, CSPG5, CTNNB1, DAG1, DAGLA, DBN1, DGKB, DLG2, DLG3, DMD, DNAJA3, DNAJC6, DNM2,
DOK7, DRD1, DRD2, DRD5, EFNB1, EFNB2, EFNB3, ELFN2, EPHA4, EPHB2, ERBB2, ERBB3, ERBB4, F2R, FAIM2, FGF22, FLRT2, FLRT3, FMR1, FZD3, GABBR1, GABBR2, GABRA1, GABRA2, GABRA3,
GABRA4, GABRA5, GABRA6, GABRB1, GABRB2, GABRB3, GABRD, GABRE, GABRG1, GABRG2, GABRQ, GABRR1, GABRR2, GABRR3, GAD2, GLRA1, GLRA2, GLRA3, GLRA4, GLRB, GNAO1, GNB5, GPER1, GPR151, GPR158,
GPR179, GRIA1, GRIA2, GRIA3, GRIA4, GRID1, GRID2, GRID2IP, GRIK1, GRIK2, GRIK3, GRIK4, GRIK5, GRIN1, GRIN2B, GRIN2C, GRIN2D, GRIN3A, GRIN3B, GRIPAP1, GRM1, GRM2, GRM3, GRM5, GRM7,
GSG1L, HCN1, HOGA1, HTR1B, HTR3A, HTR3B, HTR3C, ICAM5, IGSF21, IGSF9B, IL31RA, IQSEC1, IQSEC2, IQSEC3, KCNB1, KCNC1, KCNC2, KCNC3, KCNC4, KCND1, KCND2, KCND3, KCNJ3, KCNJ9, KCNMA1,
KCNQ2, KCNQ3, KCNQ5, KCNT1, KCTD12, KCTD16, KCTD8, LHFPL4, LIN7A, LIN7B, LIN7C, LINGO3, LOC703257, LPAR2, LRFN1, LRFN2, LRFN3, LRFN4, LRFN5, LRRC7, LRRTM1, LRRTM2, LRRTM3, LRRTM4, MAGEE1,
MKLN1, MPP2, MPP4, MUSK, NAPEPLD, NECTIN1, NECTIN3, NETO1, NETO2, NLGN1, NLGN2, NLGN4X, NLGN4Y, NOTCH1, NRP2, NRXN1, NRXN2, NRXN3, NSG1, NTM, NTNG1, NTNG2, OTOF, P2RX1, PCDH17,
PCDH8, PCDHB13, PDE2A3, PI4K2A, PICALM, PICK1, PLPPR4, PRRT1, PRRT2, PTPRO, PTPRS, RAB3GAP2, RAC1, RAPSN, RGS7, RGS7BP, RGS9, RIMS1, RIMS2, RIMS3, RPH3A, SEMA4B, SEMA4C, SEZ6L, SHANK1,
SHANK2, SHANK3, SHISA6, SHISA7, SHISA8, SHISA9, SLC12A5, SLC1A2, SLC1A6, SLC4A8, SLC5A7, SLC6A2, SLC6A6, SLC8A1, SLC8A2, SLITRK3, SNAP25, SNAP91, SORCS2, SORCS3, SRGAP2, STX11, STX19, STX1B, STX2,
SUSD4, SYAP1, SYNDIG1, SYNE1, SYP, SYT1, SYT7, TAMALIN, TENM2, TMEM108, TMUB1, TRAPPC4, TRPV1, UNC13A, UNC13B, UNC13C, UTRN, VANGL2, ZC4H2, ZNRF2

GO term: synaptic membrane
A specialized area of membrane on either the presynaptic or the postsynaptic side of a synapse, the junction between a nerve fiber of one neuron and another neuron or muscle fiber or glial cell.
Identifier: GO:0097060
Parent terms: is a plasma membrane region; part of synapse
Child terms with annotated genes: dendritic spine membrane (12); presynaptic membrane (123); postsynaptic membrane (246); presynaptic active zone membrane (28); presynaptic endocytic zone membrane (5); extrinsic component of synaptic membrane (7); postsynaptic specialization membrane (117)
